LINC00240
Homo sapiens, Enrichr library lncHUB lncRNA Co-Expression

Set type: genes whose expression correlates most with the named gene across public RNA-seq samples
Resource: https://amp.pharm.mssm.edu/lnchub/

Genes (100):
AGBL3, AGBL5, ATP5IF1, ATP5MF, ATRAID, BANF1, C19orf53, C20orf96, C2orf68, CATIP, CATSPERH, CCDC142, CCDC146, CCDC157, CCDC24, CCDC73, CFAP96, CMC4, COX5B, CSNK2B, CTXN1, CUTA, DNAJB13, DNAJC19, DNAJC4,
DPCD, DPY30, DXO, EMX2, ERI3, FOLR1, FUZ, HMGN3, IFT22, IFT43, INO80B, INO80B-WBP1, KLHDC9, KLHL14, LAMTOR5, LEKR1, LIAT1, LRRC41, MAPK15, MED11, MEIS1, METTL26, MIX23, MORN1, MORN2,
MOSPD3, MRPL53, MTCP1, MVB12A, NAA38, NDUFA3, NDUFA7, NDUFS8, NPHP1, NXNL2, OCEL1, OST4, PCED1A, PGLS, PHYKPL, PIH1D2, POLR2I, POLR2J, PPP1R16A, PPP1R35, PSENEN, PTH2R, PTRHD1, RFXANK, RHEX,
RNASET2, RNF181, RNF5, RPP21, SAMD10, SOX17, TMEM139, TMEM14B, TMEM14C, TMEM179B, TMEM205, TMEM223, TMEM234, TRIM39-RPP21, TRIR, TRPT1, USE1, VPS37D, WBP1, ZFPL1, ZMYND12, ZNF579, ZNF580, ZNF691, ZNHIT1
